GO0046920 alpha 1 >3 fucosyltransferase activity
Mus musculus, miEAA, miRWalk GO mature

microRNAs (9):
mmu-let-7b-5p mmu-miR-149-5p mmu-miR-15a-5p mmu-miR-190a-5p mmu-miR-223-3p mmu-miR-24-3p mmu-miR-297a-5p mmu-miR-7b-5p mmu-miR-9-5p
